Organism: Mus musculus
Source: MSigDB 2026.2.Mm, GO biological process

Members (8):
- Cryaa (crystallin, alpha A)
- Tbc1d20 (TBC1 domain family, member 20)
- Atf4 (activating transcription factor 4)
- Crygb (crystallin, gamma B)
- Prox1 (prospero homeobox 1)
- Epha2 (Eph receptor A2)
- Prox2 (prospero homeobox 2)
- Abi2 (abl interactor 2)

Set: GOBP_LENS_FIBER_CELL_MORPHOGENESIS
lens fiber cell morphogenesis
Exact source: GO:0070309
